Central hypotonia
Homo sapiens, DisGeNET, all sources

UMLS: C1842364
Class: Finding

Score 0.3 or more (6):
MN1, IQSEC1, P4HTM, OXR1, FHIP2A, NTNG2

Score 0.1 to 0.3 (44):
ADCY5, BRAF, CACNA1B, CHAT, COL13A1, H3-3A, HNRNPK, MECP2, MEFV, MYO9A, PEX13, PEX14, PIGA, PTPN11, PEX19, ST3GAL3, SLC18A3, SLC25A1, SNAP25, SOX5, SPAST, CDKL5, VAMP1, TH, KDM6A,
CNTNAP1, AIFM1, PLAA, TUBB4A, DEAF1, POMT1, TBR1, RHOBTB2, SZT2, VPS11, COQ8A, SLC5A7, NSD1, RNASEH2B, CEP290, TBCK, SYT2, ASXL1, AGRN
